GO term: N-acetyllactosaminide alpha-2,3-sialyltransferase activity
Species: Danio rerio
Database: Gene Ontology annotations
Description: Catalysis of the reaction: a beta-D-galactosyl-(1->4)-N-acetyl-beta-D-glucosaminyl derivative + CMP-N-acetyl-beta-neuraminate = an N-acetyl-alpha-neuraminyl-(2->3)-beta-D-galactosyl-(1->4)-N-acetyl-beta-D-glucosaminyl derivative + CMP + H+.
Identifier: GO:0008118
Synonyms: N-acetyllactosaminide alpha-2,3-sialyltransferase
Parent terms: is a sialyltransferase activity
Aspect: molecular function
Evidence codes: IEA electronic annotation; ISS sequence or structural similarity

Genes annotated directly (2):
- st3gal3a (ST3 beta-galactoside alpha-2,3-sialyltransferase 3a): enables, IEA; ISS PMID:15843597
- st3gal3b (ST3 beta-galactoside alpha-2,3-sialyltransferase 3b): enables, IEA; ISS PMID:15843597
